protein localization to basolateral plasma membrane
Caenorhabditis elegans, Gene Ontology annotations

Any process in which a protein is transported to, or maintained in, basolateral regions of the plasma membrane.

Identifier: GO:1903361
Synonyms: basolateral protein localization; protein localisation in basolateral plasma membrane; protein localisation to basolateral plasma membrane; protein localization in basolateral plasma membrane
Parent terms: is a protein localization to membrane; is a protein localization to cell periphery
Aspect: biological process
Evidence codes: IDA direct assay; IMP mutant phenotype

Genes annotated directly (7):
- ego-2 (BRO1 domain-containing protein): involved in, IMP PMID:24785082
- erm-1 (Moesin/ezrin/radixin homolog 1): involved in, IMP PMID:24785082
- lin-10 (Protein lin-10): involved in, IDA (has input let-23) PMID:10359617
- lin-2 (Protein lin-2): involved in, IMP PMID:24785082; IMP (has input let-23) PMID:8612272
- lin-7 (Protein lin-7 homolog): involved in, IMP PMID:24785082; IMP (has input let-23) PMID:8612272; IMP (has input let-23) PMID:9753323
- mgrn-1 (RING-type E3 ubiquitin transferase): involved in, IMP PMID:24785082
- ppfr-4 (Serine/threonine-protein phosphatase 4 regulatory subunit ppfr-4): involved in, IMP PMID:24785082
